Relations of Homo sapiens VDAC1 in curated interaction databases, through Pathway Commons

VDAC1 interacts with A2M (IntAct) [PMID 17174955]; AAR2 (BioGRID) [PMID 28515276]; ABCC1 (BioGRID) [PMID 26344197]; ABCC3 (BioGRID) [PMID 26344197]; ACAA2 (BioGRID) [PMID 22939629]; ACACA (BioGRID) [PMID 24981860]; ACAD9 (IntAct/BioGRID) [PMID 22939629, 23260140]; ACADM (BioGRID) [PMID 26344197]; ACAT2 (IntAct) [PMID 17353931]; ACE2 (BioGRID) [PMID 34709727]; ACTB (IntAct/BioGRID) [PMID 15047060, 17174955, 31536960]; ADRB2 (BioGRID) [PMID 24561123]; AGPAT5 (BioGRID) [PMID 35271311]; AGR2 (BioGRID) [PMID 30575818]; AIFM1 (IntAct/BioGRID) [PMID 29128334, 34079125]; AKAP1 (IntAct/BioGRID) [PMID 18323779, 34079125]; AKR1B10 (IntAct/BioGRID) [PMID 30021884]; ALCAM (BioGRID) [PMID 31536960]; ALDH5A1 (BioGRID) [PMID 22939629]; ALPP (IntAct) [PMID 17174955]; ANLN (BioGRID) [PMID 31586073]; ANPEP (BioGRID) [PMID 34709727]; ANXA1 (IntAct) [PMID 15047060]; ANXA2 (IntAct) [PMID 15047060]; ANXA6 (IntAct) [PMID 15047060].
VDAC1 interacts with APOD (IntAct) [PMID 17174955]; APOE (IntAct/BioGRID) [PMID 26186194, 28514442, 33961781]; APP (IntAct/BioGRID) [PMID 25959826]; AQP9 (BioGRID) [PMID 26344197]; AR (BioGRID) [PMID 32814769]; ARF1 (IntAct/BioGRID) [PMID 29128334]; ARHGDIG (IntAct/BioGRID) [PMID 30021884]; ARL8B (IntAct) [PMID 17174955]; ASAH1 (IntAct) [PMID 17174955]; ASB14 (BioGRID) [PMID 24337577]; ASB17 (BioGRID) [PMID 24337577]; ASXL1 (BioGRID) [PMID 36180891]; ASXL2 (BioGRID) [PMID 36180891]; ATAD1 (BioGRID) [PMID 35271311]; ATAD3A (IntAct/BioGRID) [PMID 29128334]; ATF2 (IntAct/BioGRID) [PMID 22304920]; ATG16L1 (BioGRID) [PMID 37689310]; ATP1A1 (IntAct/BioGRID) [PMID 26344197, 29128334, 31536960]; ATP1A2 (BioGRID) [PMID 26344197]; ATP1A3 (BioGRID) [PMID 26344197]; ATP1B1 (BioGRID) [PMID 26344197, 31536960]; ATP1B3 (BioGRID) [PMID 24981860, 26344197]; ATP2A2 (BioGRID) [PMID 31536960]; ATP2B1 (BioGRID) [PMID 31536960]; ATP5F1A (IntAct/BioGRID) [PMID 15047060, 17174955, 23260140, 26344197].
VDAC1 interacts with ATP5F1B (IntAct/BioGRID) [PMID 17174955, 23260140, 26344197, 31536960]; ATP5F1C (IntAct/BioGRID) [PMID 23260140, 26344197, 29128334, 31536960]; ATP5F1D (IntAct/BioGRID) [PMID 23260140, 26344197]; ATP5ME (BioGRID) [PMID 26344197]; ATP5MF (IntAct/BioGRID) [PMID 29128334]; ATP5MG (IntAct) [PMID 23260140]; ATP5MK (BioGRID) [PMID 31536960]; ATP5PB (IntAct/BioGRID) [PMID 23260140, 26344197, 31536960]; ATP5PD (IntAct/BioGRID) [PMID 23260140, 29128334]; ATP5PF (BioGRID) [PMID 24981860]; ATP5PO (IntAct/BioGRID) [PMID 23260140, 26344197, 29128334]; ATP6V0D1 (IntAct/BioGRID) [PMID 17174955, 26344197]; ATP6V1A (IntAct/BioGRID) [PMID 17174955, 26344197, 31536960]; ATP6V1B2 (IntAct) [PMID 17174955]; AZU1 (IntAct) [PMID 17174955]; BAG3 (BioGRID) [PMID 23824909]; BAG5 (BioGRID) [PMID 32850835]; BAK1 (BIND/IntAct/HPRD) [PMID 9843949, 10639121]; BANF1 (IntAct/BioGRID) [PMID 29128334]; BAP1 (BioGRID) [PMID 35446349]; BAX (BIND/BioGRID/HPRD) [PMID 9843949, 12767928, 15637055, 28760928]; BCAP29 (BioGRID) [PMID 26344197]; BCAP31 (BioGRID) [PMID 26344197, 31206022]; BCL2 (IntAct/DIP/BioGRID) [PMID 9843949, 19706527]; BCL2L1 (IntAct/DIP/BioGRID/HPRD) [PMID 10365962, 10737788, 12767928, 15637055, 20080789].
VDAC1 interacts with BCL2L11 (BioGRID/HPRD) [PMID 12118373]; BIRC3 (BioGRID) [PMID 30948266]; BOLA2 (IntAct/BioGRID) [PMID 29128334]; BOLA2B (IntAct/BioGRID) [PMID 29128334]; BSG (IntAct/BioGRID) [PMID 29128334, 31536960, 34709727]; BST2 (BioGRID) [PMID 31536960]; C17orf75 (BioGRID) [PMID 31536960]; C9orf163 (IntAct) [PMID 17353931]; CALD1 (BioGRID) [PMID 35271311]; CANX (IntAct/BioGRID) [PMID 22045338, 29128334, 31536960]; CAPN6 (IntAct) [PMID 17174955]; CASP4 (IntAct) [PMID 17353931]; CAV1 (IntAct/BioGRID) [PMID 19595769, 31980649]; CAV2 (IntAct/BioGRID) [PMID 31980649]; CBR1 (IntAct) [PMID 17353931]; CBX1 (IntAct/BioGRID) [PMID 29128334]; CBX3 (IntAct/BioGRID) [PMID 29128334]; CCNF (BioGRID) [PMID 36114006]; CCT8 (IntAct/BioGRID) [PMID 29128334]; CD177 (IntAct) [PMID 21193407]; CD4 (IntAct/BioGRID) [PMID 15047060]; CD74 (IntAct/BioGRID) [PMID 30833792]; CDK1 (IntAct/BioGRID) [PMID 29128334]; CDK2 (BioGRID) [PMID 21319273]; CDK7 (BioGRID) [PMID 36042349].
VDAC1 interacts with CFTR (IntAct) [PMID 26618866, 36012204]; CHCHD3 (IntAct/BioGRID) [PMID 29128334]; CHD3 (BioGRID) [PMID 28977666]; CHD4 (BioGRID) [PMID 28977666]; CHMP4B (IntAct/BioGRID) [PMID 29128334]; CHMP4C (BioGRID) [PMID 31586073]; CHTOP (IntAct/BioGRID) [PMID 29128334]; CISD1 (BioGRID) [PMID 26344197]; CISD2 (BioGRID) [PMID 26344197]; CIT (BioGRID) [PMID 31586073]; CKAP4 (BioGRID) [PMID 31536960]; CKB (IntAct/BioGRID) [PMID 29128334]; CKMT1A (IntAct/HPRD) [PMID 7525559, 17174955]; CKMT1B (IntAct/HPRD) [PMID 7525559, 17174955]; CLCC1 (IntAct/BioGRID) [PMID 29128334]; CLEC4D (BioGRID) [PMID 34709727]; CLEC4E (BioGRID) [PMID 34709727]; CLTC (BioGRID) [PMID 26344197]; COLEC10 (HPRD) [PMID 16236267]; COPE (IntAct/BioGRID) [PMID 29128334]; COQ8A (IntAct/BioGRID) [PMID 32707033]; CORO1C (BioGRID) [PMID 31536960]; COX15 (IntAct/BioGRID) [PMID 29128334]; COX4I1 (IntAct/BioGRID) [PMID 26344197, 29128334]; COX5A (IntAct/BioGRID) [PMID 24981860, 29128334].
VDAC1 interacts with COX7A2 (IntAct/BioGRID) [PMID 29128334]; COX7A2L (BioGRID) [PMID 31536960]; COX7C (BioGRID) [PMID 31536960]; CSNK2B (IntAct/BioGRID) [PMID 21900206]; CST1 (BioGRID) [PMID 36369321]; CTBP1 (IntAct) [PMID 31041561]; CTSG (IntAct) [PMID 17174955]; CTSL (BioGRID) [PMID 34709727]; CUL9 (BioGRID) [PMID 31536960]; CYB5R3 (BioGRID) [PMID 31536960, 35271311]; CYC1 (BioGRID) [PMID 26344197, 31536960]; CYCS (BioGRID) [PMID 12243190]; CYP11A1 (IntAct) [PMID 17174955]; CYP19A1 (IntAct) [PMID 17174955]; DAD1 (BioGRID) [PMID 31536960]; DARS1 (IntAct/BioGRID) [PMID 29128334]; DCAF4 (BioGRID) [PMID 30945288, 37689310]; DCD (IntAct/BioGRID) [PMID 17353931, 29128334]; DDOST (IntAct/BioGRID) [PMID 17174955, 26344197, 29128334]; DDRGK1 (BioGRID) [PMID 32807901]; DDX21 (IntAct/BioGRID) [PMID 29128334]; DDX24 (BioGRID) [PMID 35864588]; DDX3X (IntAct) [PMID 15047060]; DDX5 (IntAct) [PMID 15047060]; DHCR7 (BioGRID) [PMID 31536960].
VDAC1 interacts with DHRS2 (IntAct) [PMID 15047060]; DKC1 (IntAct/BioGRID) [PMID 29128334]; DLST (IntAct) [PMID 17174955]; DNAH12 (BioGRID) [PMID 24337577]; DNAJC9 (IntAct/BioGRID) [PMID 29128334]; DOC2A (IntAct/BioGRID) [PMID 30021884]; DPP4 (BioGRID) [PMID 34709727]; DPY19L1 (IntAct/BioGRID) [PMID 29128334]; DUX4 (IntAct/BioGRID) [PMID 26816005]; DYNLT1 (BIND/BioGRID/HPRD) [PMID 12009301]; DYNLT3 (HPRD) [PMID 12009301]; ECSIT (IntAct) [PMID 23260140]; ECT2 (BioGRID) [PMID 31586073]; EEF1A1 (BioGRID) [PMID 31536960]; EEF1B2 (IntAct) [PMID 15047060]; EEF1E1 (IntAct/BioGRID) [PMID 29128334]; EEF1G (IntAct/BioGRID) [PMID 29128334]; EEF2 (IntAct/BioGRID) [PMID 29128334]; EGFR (BioGRID) [PMID 26320552]; EGLN3 (BioGRID) [PMID 26972000]; EIF3B (IntAct) [PMID 15047060]; EIF3C (IntAct) [PMID 15047060]; EIF3D (IntAct) [PMID 15047060]; EIF3E (IntAct) [PMID 15047060]; EIF3I (IntAct) [PMID 15047060].
VDAC1 interacts with EIF3K (IntAct) [PMID 15047060]; EIF3M (IntAct) [PMID 15047060]; EIF4A2 (IntAct) [PMID 15047060]; EIF6 (IntAct) [PMID 17353931]; ELAVL1 (IntAct/BioGRID) [PMID 29128334]; ELOVL1 (BioGRID) [PMID 35271311]; EMC1 (BioGRID) [PMID 27342126]; EMD (IntAct/BioGRID) [PMID 29128334]; ENO1 (IntAct) [PMID 15047060]; EPRS1 (IntAct/BioGRID) [PMID 29128334]; ERH (IntAct/BioGRID) [PMID 29128334]; ERLIN1 (IntAct/BioGRID) [PMID 29128334]; ERLIN2 (IntAct/BioGRID) [PMID 29128334]; ESR2 (BioGRID) [PMID 29509190]; ETFA (IntAct/BioGRID) [PMID 29128334]; EWSR1 (BioGRID) [PMID 24999758]; EZH2 (BioGRID) [PMID 36517590]; EZR (BioGRID) [PMID 31536960]; F11 (IntAct/BioGRID) [PMID 30021884]; FAF1 (BioGRID) [PMID 28443643]; FAM162A (BioGRID) [PMID 15082785]; FANCD2 (BioGRID) [PMID 31180492]; FARSB (IntAct) [PMID 15047060]; FBL (IntAct/BioGRID) [PMID 29128334]; FGFR1 (BioGRID) [PMID 18022941].
VDAC1 interacts with FGFR1OP2 (IntAct/BioGRID) [PMID 26496610]; FKBP8 (BioGRID) [PMID 35271311]; FLG2 (IntAct/BioGRID) [PMID 29128334]; FLOT2 (BioGRID) [PMID 22939629]; FLRT2 (IntAct/BioGRID) [PMID 30021884]; FMNL1 (BioGRID) [PMID 23182705]; FOXRED1 (IntAct) [PMID 23260140]; FOXRED2 (IntAct/BioGRID) [PMID 22119785]; FSCN1 (IntAct) [PMID 17353931]; GABARAPL2 (IntAct/BioGRID) [PMID 17353931]; GALNT2 (BioGRID) [PMID 31536960]; GANAB (IntAct) [PMID 17353931]; GAPDH (IntAct) [PMID 15047060, 17174955]; GATA4 (BioGRID) [PMID 35182466]; GBA1 (IntAct) [PMID 17174955]; GK (BioGRID) [PMID 35271311]; GLB1 (IntAct) [PMID 17174955]; GNAI2 (IntAct) [PMID 15047060]; GNB1 (BioGRID) [PMID 31536960]; GNB2 (BioGRID) [PMID 31536960]; GNB4 (BioGRID) [PMID 31536960]; GOLT1B (IntAct/BioGRID) [PMID 26496610]; GOT2 (IntAct) [PMID 17353931]; GPR35 (BioGRID) [PMID 33961781]; GPX4 (BioGRID) [PMID 26344197].
VDAC1 interacts with GSN (IntAct/BioGRID/HPRD) [PMID 11039896, 17254575]; GSTK1 (IntAct) [PMID 17353931]; GUSB (IntAct) [PMID 17174955]; H1-0 (IntAct/BioGRID) [PMID 29128334]; H1-10 (IntAct/BioGRID) [PMID 29128334]; H2AC4 (IntAct/BioGRID) [PMID 29128334]; H2AC8 (IntAct/BioGRID) [PMID 29128334]; H2AZ2 (IntAct/BioGRID) [PMID 29128334]; H2BC10 (IntAct/BioGRID) [PMID 15047060, 29128334]; H2BC4 (IntAct/BioGRID) [PMID 15047060, 29128334]; H2BC5 (BioGRID) [PMID 29128334]; H2BC6 (IntAct/BioGRID) [PMID 15047060, 29128334]; H2BC7 (IntAct/BioGRID) [PMID 15047060, 29128334]; H2BC8 (IntAct/BioGRID) [PMID 15047060, 29128334]; HADHA (IntAct/BioGRID) [PMID 29128334, 31536960]; HADHB (IntAct/BioGRID) [PMID 29128334, 31536960]; HAL (BioGRID) [PMID 26186194]; HDAC5 (BioGRID) [PMID 21081666]; HDLBP (BioGRID) [PMID 36244648]; HK1 (IntAct/BioGRID/HPRD) [PMID 10978502, 22304920, 35271311]; HK2 (BioGRID) [PMID 32021252, 35271311]; HLA-B (IntAct) [PMID 17353931]; HNF4A (BIND) [PMID 14988562]; HNRNPA1 (IntAct) [PMID 15047060]; HNRNPA2B1 (IntAct) [PMID 15047060].
VDAC1 interacts with HNRNPD (IntAct) [PMID 15047060]; HNRNPDL (IntAct/BioGRID) [PMID 29128334]; HNRNPH1 (IntAct) [PMID 15047060]; HP1BP3 (IntAct/BioGRID) [PMID 29128334]; HRNR (IntAct/BioGRID) [PMID 29128334]; HSP90AA1 (IntAct) [PMID 15047060]; HSP90AA4P (IntAct) [PMID 29128334]; HSP90AB1 (IntAct) [PMID 15047060]; HSP90AB3P (IntAct) [PMID 29128334]; HSP90B1 (IntAct/BioGRID) [PMID 29128334, 31536960]; HSPA4 (BioGRID) [PMID 35271311]; HSPA5 (IntAct/BioGRID) [PMID 17174955, 36042349]; HSPA8 (IntAct/HPRD) [PMID 15047060, 15644312]; HSPA9 (BIND/IntAct) [PMID 12009301, 24947355]; HSPD1 (IntAct/BioGRID) [PMID 15047060, 17174955, 31536960]; HTT (IntAct) [PMID 17500595]; IARS1 (IntAct/BioGRID) [PMID 29128334]; ICAM1 (BioGRID) [PMID 31536960]; IFITM1 (BioGRID) [PMID 34709727]; IFITM3 (BioGRID) [PMID 34709727]; IKBKB (IntAct) [PMID 21782231]; IKBKE (IntAct) [PMID 17353931]; ILF2 (IntAct/BioGRID) [PMID 29128334]; IMMT (IntAct/BioGRID) [PMID 26344197, 29128334]; IMPDH2 (IntAct/BioGRID) [PMID 29128334].
VDAC1 interacts with INTS14 (IntAct/BioGRID) [PMID 26496610]; IRF3 (IntAct) [PMID 21782231]; ITGAV (BioGRID) [PMID 31536960]; ITPR1 (IntAct) [PMID 24947355]; ITPR3 (IntAct/BioGRID) [PMID 31767755, 33060591]; JUN (IntAct) [PMID 25609649]; KAT6A (BioGRID) [PMID 36180891]; KATNB1 (BioGRID) [PMID 37689310]; KCTD9 (BioGRID) [PMID 36055981]; KIF14 (BioGRID) [PMID 31586073]; KIF20A (BioGRID) [PMID 31586073]; KIF5B (IntAct/BioGRID) [PMID 17353931]; KLF16 (IntAct/BioGRID) [PMID 35140242]; KLF8 (IntAct/BioGRID) [PMID 35140242]; KLHL40 (BioGRID) [PMID 24960163]; KPNA5 (IntAct) [PMID 25158218]; KPNB1 (IntAct/BioGRID) [PMID 15047060, 29128334]; LARS1 (IntAct/BioGRID) [PMID 29128334]; LCK (IntAct) [PMID 15047060]; LDHA (IntAct/BioGRID) [PMID 29128334]; LMBR1L (BioGRID) [PMID 31073040]; LMNB1 (IntAct/BioGRID) [PMID 29128334]; LMNB2 (IntAct/BioGRID) [PMID 29128334]; LRPPRC (IntAct) [PMID 15047060]; LRRK2 (IntAct/BioGRID) [PMID 21370995, 31046837].
VDAC1 interacts with MACROH2A1 (IntAct/BioGRID) [PMID 29128334]; MAD2L2 (BioGRID) [PMID 30154076]; MAGT1 (BioGRID) [PMID 26344197]; MAOA (IntAct) [PMID 17174955]; MAP1B (BioGRID) [PMID 35777956]; MAP3K7 (IntAct/BioGRID) [PMID 32707033]; MAPK1 (BioGRID) [PMID 19847302]; MAPK3 (BioGRID) [PMID 19847302]; MAPK6 (IntAct/BioGRID) [PMID 26972000]; MAPRE1 (BioGRID) [PMID 35271311]; MAPT (IntAct) [PMID 35063084]; MAVS (IntAct) [PMID 21782231]; MCAM (BioGRID) [PMID 31536960]; MCC (IntAct/BioGRID) [PMID 17353931]; MCL1 (BioGRID/HPRD) [PMID 15637055]; MDC1 (BioGRID) [PMID 22990118]; MED20 (IntAct/BioGRID) [PMID 25281560]; MEST (BioGRID) [PMID 31536960]; METTL14 (IntAct/BioGRID) [PMID 29507755]; MGAT4B (BioGRID) [PMID 22939629]; MGST3 (IntAct/BioGRID) [PMID 29568061]; MLEC (BioGRID) [PMID 31536960]; MME (IntAct) [PMID 15047060]; MMGT1 (IntAct/BioGRID) [PMID 26496610, 27342126]; MOB2 (IntAct/BioGRID) [PMID 29128334].
VDAC1 interacts with MOGS (BioGRID) [PMID 31536960]; MOV10 (BioGRID) [PMID 22658674]; MPO (IntAct) [PMID 17174955]; MRPL12 (IntAct/BioGRID) [PMID 29128334]; MRPL58 (IntAct/BioGRID) [PMID 20186120]; MT-ATP6 (IntAct) [PMID 23260140]; MT-CO2 (IntAct/BioGRID) [PMID 26344197, 29128334, 31536960]; MTCH1 (BioGRID) [PMID 26344197]; MTCH2 (BioGRID) [PMID 26344197, 31536960]; MTERF3 (BioGRID) [PMID 32877691]; MTOR (DIP) [PMID 20080789]; MYC (IntAct/BioGRID) [PMID 35140242, 36424410]; MYH11 (IntAct/BioGRID) [PMID 29128334]; MYL12A (IntAct/BioGRID) [PMID 15047060, 29128334, 31536960]; MYL6 (IntAct) [PMID 15047060]; MYLK4 (IntAct/BioGRID) [PMID 32707033]; MYO19 (IntAct/BioGRID) [PMID 26496610]; MYOF (BioGRID) [PMID 31536960]; NAA40 (BioGRID) [PMID 33916271]; NAP1L1 (IntAct/BioGRID) [PMID 29128334]; NCAPD3 (IntAct) [PMID 29028794]; NCL (IntAct) [PMID 15047060]; NDN (IntAct/BioGRID) [PMID 32529326]; NDUFA5 (IntAct/BioGRID) [PMID 29128334, 31536960]; NDUFA8 (BioGRID) [PMID 26344197, 31536960].
VDAC1 interacts with NDUFA9 (BioGRID) [PMID 26344197]; NDUFB10 (BioGRID) [PMID 31536960]; NDUFB4 (BioGRID) [PMID 26344197]; NDUFB9 (BioGRID) [PMID 31536960]; NDUFS1 (IntAct/BioGRID) [PMID 29128334, 31536960]; NDUFS2 (BioGRID) [PMID 31536960]; NDUFS3 (IntAct/BioGRID) [PMID 29128334, 31536960]; NDUFS4 (BioGRID) [PMID 26344197]; NDUFS5 (BioGRID) [PMID 31536960]; NDUFS8 (BioGRID) [PMID 31536960]; NDUFV1 (IntAct/BioGRID) [PMID 29128334, 31536960]; NDUFV2 (IntAct/BioGRID) [PMID 29128334]; NEDD4 (BioGRID) [PMID 31974380]; NIPSNAP1 (BioGRID) [PMID 31536960]; NME2 (BioGRID) [PMID 35271311]; NMRAL1 (BioGRID) [PMID 31796584]; NOL7 (IntAct/BioGRID) [PMID 30021884]; NOP56 (IntAct/BioGRID) [PMID 29128334]; NOP58 (IntAct/BioGRID) [PMID 29128334]; NPM1 (IntAct/BioGRID) [PMID 15047060, 34079125]; NR3C1 (BioGRID) [PMID 35124280]; NRP1 (BioGRID) [PMID 34709727]; NTRK1 (BioGRID) [PMID 25921289]; NUDC (IntAct) [PMID 17353931]; NUP43 (BioGRID) [PMID 37689310].
VDAC1 interacts with NXF1 (BioGRID) [PMID 22658674]; OCIAD1 (BioGRID) [PMID 32877691]; OCIAD2 (BioGRID) [PMID 31536960]; OGDH (BioGRID) [PMID 31536960]; P2RY6 (IntAct/BioGRID) [PMID 30833792]; PABPC1 (IntAct/BioGRID) [PMID 29128334]; PAF1 (IntAct/BioGRID) [PMID 24981860]; PAK6 (IntAct/BioGRID) [PMID 32707033]; PANK2 (IntAct/BioGRID) [PMID 17353931]; PARK7 (BioGRID) [PMID 31767755]; PCDH7 (BioGRID) [PMID 36762613]; PCNA (IntAct) [PMID 26030842]; PCSK6 (IntAct/BioGRID) [PMID 30021884]; PDHA1 (IntAct/BioGRID) [PMID 29128334, 31536960]; PDHB (IntAct/BioGRID) [PMID 29128334, 31536960]; PER2 (BioGRID) [PMID 35122331]; PFN1 (IntAct/BioGRID) [PMID 29128334]; PGAM2 (BioGRID) [PMID 33961781]; PGRMC1 (IntAct/BioGRID) [PMID 29128334, 31536960]; PHB1 (IntAct/BioGRID) [PMID 15047060, 26344197, 27025967]; PHB2 (BioGRID) [PMID 26344197]; PIH1D1 (BioGRID) [PMID 28515276]; PINK1 (BioGRID) [PMID 31300519, 35042405]; PIP5K1C (IntAct/BioGRID) [PMID 29128334]; PLAT (BioGRID) [PMID 23161549].
VDAC1 interacts with PLEKHA4 (BioGRID) [PMID 31091453]; PLIN3 (BioGRID) [PMID 26186194]; PLOD1 (BioGRID) [PMID 31536960]; PLOD3 (BioGRID) [PMID 31536960]; PMEPA1 (BioGRID) [PMID 31605013]; PPIA (IntAct/BioGRID) [PMID 29128334]; PPIF (HPRD) [PMID 9874241]; PPM1A (IntAct/BioGRID) [PMID 29128334]; PPM1B (IntAct/BioGRID) [PMID 29128334, 37506885]; PPT1 (BioGRID) [PMID 26217791]; PRC1 (BioGRID) [PMID 31586073]; PRDX3 (IntAct/BioGRID) [PMID 29128334, 31536960]; PRDX6 (IntAct/BioGRID) [PMID 29128334]; PRKAB2 (IntAct) [PMID 24625528]; PRKACA (BioGRID) [PMID 35271311]; PRKCE (BioGRID/HPRD) [PMID 12663490]; PRKCZ (IntAct/BioGRID) [PMID 32707033]; PRKN (BioGRID) [PMID 23060438, 23068103, 23503661, 26631732, 29676259, 35256949]; PRPH (IntAct/BioGRID) [PMID 29128334]; PRTN3 (IntAct) [PMID 17174955]; PSEN1 (IntAct) [PMID 25893612]; PSMA3 (BioGRID) [PMID 30009671]; RAB11A (BioGRID) [PMID 31536960]; RAB14 (BioGRID) [PMID 35271311]; RAB19 (BioGRID) [PMID 31536960].
VDAC1 interacts with RAB1A (BioGRID) [PMID 35271311]; RAB1B (BioGRID) [PMID 35271311]; RAB2A (IntAct/BioGRID) [PMID 26496610, 31536960, 35271311]; RAB5A (BioGRID) [PMID 31536960]; RAB5C (IntAct/BioGRID) [PMID 26496610]; RAB7A (IntAct/BioGRID) [PMID 26496610, 31536960, 35271311]; RACK1 (IntAct) [PMID 15047060]; RAF1 (BioGRID/HPRD) [PMID 12079506, 36244648]; RAI14 (IntAct/BioGRID) [PMID 30021884]; RAN (IntAct) [PMID 15047060]; RARA (BioGRID) [PMID 34079125]; RBMXL2 (IntAct/BioGRID) [PMID 29128334]; RCN2 (IntAct/BioGRID) [PMID 29128334]; RECQL4 (BioGRID) [PMID 29229926]; RFTN1 (BioGRID) [PMID 31536960]; RIF1 (IntAct/BioGRID) [PMID 30021884]; RIN3 (BioGRID) [PMID 32552912]; RIPK2 (IntAct) [PMID 17353931]; RIPK4 (IntAct/BioGRID) [PMID 32707033]; RMC1 (IntAct/BioGRID) [PMID 33144569]; RNF113A (BioGRID) [PMID 35819319]; RNF139 (BioGRID) [PMID 32614325]; RNF31 (BioGRID) [PMID 28319114]; RNF8 (BioGRID) [PMID 35831895]; RNPEPL1 (IntAct/BioGRID) [PMID 30021884].
VDAC1 interacts with RNPS1 (IntAct/BioGRID) [PMID 29128334]; RPL11 (IntAct) [PMID 15047060]; RPL12 (IntAct/BioGRID) [PMID 29128334]; RPL18 (IntAct) [PMID 15047060]; RPL22 (IntAct) [PMID 15047060]; RPL27 (IntAct/BioGRID) [PMID 29128334]; RPL28 (IntAct/BioGRID) [PMID 29128334]; RPL30 (IntAct/BioGRID) [PMID 29128334]; RPL35 (IntAct/BioGRID) [PMID 29128334]; RPL36 (IntAct/BioGRID) [PMID 29128334]; RPL7 (IntAct) [PMID 15047060]; RPL7A (IntAct) [PMID 15047060]; RPLP0 (IntAct) [PMID 15047060]; RPLP0P6 (BioGRID) [PMID 31536960]; RPLP1 (IntAct) [PMID 15047060]; RPN1 (IntAct/BioGRID) [PMID 26344197, 29128334, 31536960]; RPN2 (IntAct/BioGRID) [PMID 29128334]; RPS10 (IntAct) [PMID 15047060]; RPS12 (IntAct) [PMID 15047060]; RPS13 (IntAct) [PMID 15047060]; RPS18 (IntAct) [PMID 15047060]; RPS19 (IntAct) [PMID 15047060]; RPS24 (IntAct) [PMID 15047060]; RPS27A (BioGRID) [PMID 22939629]; RPS3A (IntAct) [PMID 15047060].
VDAC1 interacts with RPS4X (IntAct) [PMID 15047060]; RPS7 (IntAct) [PMID 15047060]; RPS8 (IntAct) [PMID 15047060]; RPS9 (IntAct) [PMID 15047060]; RPSA (IntAct) [PMID 15047060]; RSL1D1 (IntAct/BioGRID) [PMID 29128334]; RSPRY1 (BioGRID) [PMID 35271311]; RTCB (IntAct/BioGRID) [PMID 29128334]; RTL10 (IntAct) [PMID 23055042]; RTN4 (BioGRID) [PMID 35271311]; RUVBL1 (IntAct/BioGRID) [PMID 29128334]; SAFB (IntAct/BioGRID) [PMID 29128334]; SAFB2 (IntAct/BioGRID) [PMID 29128334]; SAMM50 (BioGRID) [PMID 34037656]; SAP18 (IntAct/BioGRID) [PMID 29128334]; SAR1B (BioGRID) [PMID 35271311]; SCARB1 (BioGRID) [PMID 31536960]; SCARB2 (IntAct) [PMID 17174955]; SCCPDH (BioGRID) [PMID 31536960]; SCYL2 (IntAct/BioGRID) [PMID 29128334]; SEPTIN2 (BioGRID) [PMID 31536960]; SERPINH1 (IntAct/BioGRID) [PMID 29128334]; SF1 (BioGRID) [PMID 22939629]; SF3A1 (IntAct) [PMID 17353931]; SF3B6 (IntAct/BioGRID) [PMID 29128334].
VDAC1 interacts with SFXN1 (IntAct/BioGRID) [PMID 29128334, 29568061]; SFXN3 (BioGRID) [PMID 22939629]; SGPL1 (BioGRID) [PMID 26344197]; SH3BGRL (IntAct/BioGRID) [PMID 31980649]; SIRT7 (BioGRID) [PMID 22586326]; SLC15A3 (IntAct/BioGRID) [PMID 30833792]; SLC16A11 (IntAct) [PMID 28666119]; SLC1A5 (IntAct/BioGRID) [PMID 29128334]; SLC25A11 (BioGRID) [PMID 26344197]; SLC25A13 (IntAct/BioGRID) [PMID 29128334]; SLC25A20 (BioGRID) [PMID 31536960]; SLC25A3 (IntAct/BioGRID) [PMID 29128334, 31536960]; SLC25A4 (IntAct/BioGRID) [PMID 29128334, 31536960]; SLC25A46 (BioGRID) [PMID 32877691]; SLC25A5 (IntAct/BioGRID) [PMID 17174955, 29128334, 31536960]; SLC25A6 (IntAct/BioGRID) [PMID 17174955, 21370995, 29128334]; SLC3A2 (IntAct/BioGRID) [PMID 29128334, 31536960]; SNCA (IntAct/BioGRID) [PMID 18614564]; SNRPGP15 (IntAct) [PMID 29128334]; SOAT1 (IntAct/BioGRID) [PMID 29128334]; SPIN1 (IntAct/BioGRID) [PMID 29128334]; SPRTN (BioGRID) [PMID 23254330]; SPTAN1 (BioGRID) [PMID 31536960]; SQSTM1 (BioGRID) [PMID 33479200, 34037656]; SSB (IntAct/BioGRID) [PMID 29128334].
VDAC1 interacts with SSBP1 (IntAct/BioGRID) [PMID 29128334]; SSR3 (BioGRID) [PMID 26344197]; SSR4 (IntAct/BioGRID) [PMID 29128334, 31536960]; SSRP1 (IntAct/BioGRID) [PMID 15047060, 29128334]; STIP1 (BioGRID) [PMID 33239621]; STOM (IntAct/BioGRID) [PMID 27173435]; STOML2 (IntAct/BioGRID) [PMID 29128334]; STS (IntAct) [PMID 17174955]; STX12 (BioGRID) [PMID 26344197]; SUGP1 (BioGRID) [PMID 22939629]; SUPT16H (IntAct/BioGRID) [PMID 29128334]; SURF6 (IntAct/BioGRID) [PMID 29128334]; TARDBP (BioGRID) [PMID 29715546]; TBK1 (IntAct) [PMID 21782231]; TBX5 (BioGRID) [PMID 35182466]; TECR (BioGRID) [PMID 26344197]; TEX101 (IntAct/BioGRID) [PMID 30097533]; THRAP3 (IntAct/BioGRID) [PMID 29128334]; TIAL1 (BioGRID) [PMID 22939629]; TKT (IntAct/BioGRID) [PMID 29128334]; TLE2 (BioGRID) [PMID 37689310]; TMEM41B (BioGRID) [PMID 30352685]; TMPRSS11B (BioGRID) [PMID 34709727]; TMPRSS11F (IntAct/BioGRID) [PMID 30021884]; TMPRSS2 (BioGRID) [PMID 34709727].
VDAC1 interacts with TMPRSS4 (BioGRID) [PMID 34709727]; TMX1 (IntAct/BioGRID) [PMID 22045338, 26344197]; TNPO1 (IntAct) [PMID 15047060]; TOMM20 (BioGRID/HPRD) [PMID 9119086, 15644312, 35271311]; TOMM22 (IntAct/BioGRID/HPRD) [PMID 15644312, 29128334]; TOMM40 (BioGRID/HPRD) [PMID 15644312, 26344197, 31536960]; TOMM70 (HPRD) [PMID 15644312]; TOP1 (IntAct/BioGRID) [PMID 29128334]; TOP2A (IntAct/BioGRID) [PMID 29128334]; TOP3B (BioGRID) [PMID 34709727]; TPI1 (IntAct/BioGRID) [PMID 29128334]; TPM1 (IntAct/BioGRID) [PMID 29128334]; TPM3 (IntAct/BioGRID) [PMID 17353931, 29128334]; TPP1 (IntAct) [PMID 17174955]; TRAF2 (IntAct) [PMID 21782231]; TRAF6 (IntAct/BioGRID) [PMID 17353931, 21782231]; TRAP1 (IntAct/BioGRID) [PMID 29128334]; TRIM31 (BioGRID) [PMID 34650049]; TRIM37 (BioGRID) [PMID 33194618]; TRIM67 (BioGRID) [PMID 36215168]; TSPO (BioGRID) [PMID 26344197]; TTN (IntAct) [PMID 17353931]; TUBA1A (IntAct/BioGRID) [PMID 15047060, 31536960]; TUBA1B (BioGRID) [PMID 12087096]; TUBA4A (HPRD) [PMID 12087096].
VDAC1 interacts with TUBB (IntAct) [PMID 15047060]; TUBB2A (BioGRID) [PMID 31536960]; TXN (IntAct/BioGRID) [PMID 29128334]; U2AF2 (BioGRID) [PMID 26641092]; UBA52 (BioGRID) [PMID 22939629]; UBAC2 (IntAct/BioGRID) [PMID 22119785]; UBAP2 (BioGRID) [PMID 22939629]; UBB (IntAct/BioGRID) [PMID 15047060, 22939629]; UBC (BioGRID) [PMID 16196087, 22939629]; UFM1 (BioGRID) [PMID 22939629]; UGT2B7 (IntAct) [PMID 24366439]; UNC93B1 (IntAct/BioGRID) [PMID 30833792]; UQCRB (BioGRID) [PMID 26344197]; UQCRC1 (IntAct/BioGRID) [PMID 29128334]; UQCRC2 (IntAct/BioGRID) [PMID 26344197, 29128334, 31536960]; USP11 (BioGRID) [PMID 36490346]; USP19 (BioGRID) [PMID 33978709]; VAPA (IntAct/BioGRID) [PMID 22939629, 26344197, 26496610]; VAV1 (IntAct/BioGRID) [PMID 32203420]; VCAM1 (IntAct/BioGRID) [PMID 19738201, 22623428]; VDAC2 (IntAct/BioGRID) [PMID 15047060, 22045338, 22939629, 23260140, 29128334, 31536960 and 1 more]; VDAC3 (IntAct/BioGRID) [PMID 15047060, 22939629, 23260140, 29128334, 30021884, 31536960 and 1 more]; VIM (IntAct) [PMID 15047060]; VIRMA (BioGRID) [PMID 29507755]; VPS35 (IntAct) [PMID 24980502].
VDAC1 interacts with WLS (IntAct) [PMID 28734904]; WSB2 (BioGRID) [PMID 37689310]; XRCC5 (IntAct/BioGRID) [PMID 29128334]; XRCC6 (IntAct/BioGRID) [PMID 29128334]; YBX1 (IntAct) [PMID 15047060]; YWHAE (IntAct/BioGRID) [PMID 29128334]; YWHAZ (IntAct/BioGRID) [PMID 29128334]; ZBTB18 (IntAct) [PMID 35800763]; ZBTB2 (BioGRID) [PMID 33301849]; ZC3H18 (BioGRID) [PMID 29298432]; ZDHHC5 (IntAct) [PMID 31402609]; ZFYVE1 (BioGRID) [PMID 33499712]; ZG16B (BioGRID) [PMID 26186194]; ZMPSTE24 (BioGRID) [PMID 22939629]; ZNF598 (BioGRID) [PMID 28685749]; ZRANB1 (BioGRID) [PMID 35944360].
VDAC1 is in a complex with APP (CORUM) [PMID 25168729]; ATF2 (CORUM) [PMID 22304920]; CAV1 (CORUM) [PMID 19595769]; ESR1 (CORUM) [PMID 19595769]; HK1 (CORUM) [PMID 22304920]; PPIF (CORUM) [PMID 26387735]; SPG7 (CORUM) [PMID 26387735].